Uterine_Vanharanta05_107genes
Homo sapiens, GeneSigDB

Supplementary Table 2 Genes most differentially expressed between fibroids with and without 7q-deletions. a) fold change > 1  higher expression in fibroids with 7q-deletions. b) two-sided heteroscedastic t-test

Tissue: Uterine
Study organism: Human
Platform: affy_U133A
Source paper: PMID 15940248, SuppTable21

Genes (103):
SRSF3, ISG20L2, VPS52, FBXO11, APBB2, RAD23B, UBR7, IGFBP5, IFI16, FARP1, BCS1L, TRAPPC2, MIA3, SLC25A38, RBBP6, POLR1C, CNOT2, TSC22D2, PAPOLA, TIMM9, VPS13D, NAA16, PRRG1, TTF2, GON4L,
NPRL2, STX18, GAA, MYDGF, PCMT1, ZFP64, NEK11, ING4, PTP4A1, TTC27, EIF1AX, ERCC6, OSBPL1A, GOSR2, NCOR1, MAX, ALDH1B1, VEZT, LYST, CCHCR1, CADM1, CTD-2165H16.1, TREX1, RUVBL2, PSD3,
EIF4E2, CAV2, VEZF1, PTPN2, B4GALT7, CLN5, ZDHHC6, SMARCA4, PINK1, RPL34, CARS2, HEG1, U2AF1, EFS, EML4, CSE1L, AKAP6, ARIH2, HIC2, WIPI2, DDX10, KERA, PDE8A, SLC35A2, TMEM231,
PCF11, NAP1L3, EMC6, FBXO21, RNF138, SASH1, TMPO, ANP32E, MICU1, RBBP7, RAD51C, GAPVD1, U47924.19, MCAT, PRUNE2, COX15, TBPL1, PHGDH, PDE3B, EIF5B, TRMT61B, TNFAIP8, HCFC1, NXT1, CLIC4,
CAPZA2, YTHDF1, TCEA1
